Organism: Escherichia coli K-12
Source: Gene Ontology annotations
Aspect: molecular function
Evidence codes: IDA direct assay; IMP mutant phenotype

Genes annotated directly (2):
- nanC (N-acetylneuraminate outer membrane channel): enables, IMP PMID:15743943
- ompG (outer membrane porin G): enables, IDA PMID:9721282

GO term: oligosaccharide transporting porin activity
Enables the transfer of oligosaccharide, sized less than 1000 Da, from one side of a membrane to the other. The transmembrane portions of porins consist exclusively of beta-strands which form a beta-barrel. They are found in the outer membranes of Gram-negative bacteria, mitochondria, plastids and possibly acid-fast Gram-positive bacteria.
Identifier: GO:0015478
Parent terms: is a oligosaccharide transmembrane transporter activity; is a porin activity
